Organism: Homo sapiens
Source: Harmonizome dataset GWASdb SNP-Disease Associations
Set type: disease
Association: gene-disease associations by manual GWAS curation
Measurement: genetic association by data aggregation from genome-wide association and other genetic association studies

Genes (1221):
IL33R, IL23R, HLA-DQA1, RPL22L1, LNPEP, IPO8, GPX2, LPP, IL18RAP, PROC, IL18R1, SLC9A4, GPATCH4, ATG16L1, TNPO3, SMC1B, SMG7, SNAPC4, BLTP1, KCTD10, MED4, GOLGB1, ENTPD3, NOD2, GSTCD,
ZPBP2, TSBP1, GSDMB, NOTCH4, IKZF3, SLC9A2, AGER, THSD4, CRP, ATXN2, GEN1, NDUFA13, PEX6, GNB1L, SLF2, IL1R1, FAM20A, SH2B3, RBM39, ABI3BP, CARINH, MRPS17, GPR65, IL36R, TGM5,
INTS12, HTR4, KIAA1328, EEF1D, NMRAL1, NKX2-3, ETS1, NDUFV3, MFAP2, PBX2, GPR161, INTS9, TAGAP, PLA2G4C, TMEM128, PYGM, ERCC3, RAB23, BBS2, CERS5, GATAD2A, RARB, SPRED2, TMEM156, ORMDL3,
CHI3L1, CLRN2, HSD17B12, MBNL1, RABEP1, C1orf115, CARD8, CRB1, LACC1, PUS10, SLC30A8, ODF2L, CDC123, BRCA1, GSDMA, RAB5C, CEP43, MST1, TNS1, USP13, UROS, LRMDA, ADGRG6, ARHGEF19, CTSH,
STAT3, PTCH1, DCTN5, IL33, TTC21A, AKAP6, JAKMIP3, ADAM19, CFDP1, CCDC38, PIGF, ENTPD1, SPRYD4, PACSIN2, DNER, FAM13A, CRHR1, DOCK4, TMEM129, ZNF207, GAK, CDK2, ARHGEF15, SMG1, SEC16A,
STARD3, ATG10, HLA-DPA1, ZSCAN31, CMAHP, PTPN2, TNFSF15, KIF24, BACH2, IGFLR1, ARHGEF38, HNMT, VRK3, ZMIZ1, CDKAL1, ABCC3, ITLN1, TAMM41, RANGAP1, ACAP1, NRG1, ICOSLG, RAD50, TAPBPL, RCHY1,
MMEL1, HNF1A, QRSL1, SMAD3, PYHIN1, GSTM3, USF1, PSMD3, ICOS, TTC3, EEF1G, ARHGAP31, PLEK, ARMC2, LPIN2, PGAP3, ZNF559, ZFYVE19, LRP1, ANTXR1, IL2RB, WDR36, ALDH7A1, IQCB1, CPEB4,
YIPF7, GTF2H1, ACLY, NCAPD2, SPRYD7, LIN52, UQCC5, MED24, SPTLC2, RAB31, LOC100506403, IL6R, PRPF6, LOC153910, TAX1BP1, ATPAF1, PDE11A, PDE4D, KHNYN, N4BP2, TYW1, VASP, MECOM, FBXW8, CCHCR1,
PRH1-PRR4, NDUFAF2, LOC400794, EMC8, UBE2QL1, POC1B, MMP15, RNF32, SLC25A16, POLR1A, SPG7, TSEN2, ABHD12, PPT2, HPSE2, TUSC3, CNPY4, NAV2, CEP89, PKHD1L1, GAB1, ASB1, MCTP1, SEC31A, WWOX,
PSAP, DAAM2, KLHL23, P4HA3, CHRNA3, PRKD1, IL13, RORA, MCM3AP, C21orf91-OT1, STYXL1, RNASET2, ERBB2, MB21D2, GRIA4, FLCN, PM20D2, HSPBAP1, WDR35, EEF1AKMT3, CENATAC, ITGA1, DENND1B, CASC15, SLC22A5,
MICB, CENPQ, RPA2, ZNF117, PPP1R12B, EPHA5, PTPN1, DNAAF9, TTI2, SLC4A4, TCAP, BTNL2, ADTRP, SLC7A7, KLHL5, SBF1, GABARAPL2, TESK2, KYAT3, NEDD4L, ABHD10, EIF2AK1, ZNF148, MOG, PPP1R14C,
PADI3, PRKAA2, ARHGEF17, SH2D3A, MAP3K1, ASTN2, PRKG1, HLA-DPB1, NTNG1, SRP9, DDX39B, LRRC3C, CGGBP1, ALDH9A1, RSU1, FER1L4, RHOQ, TRERF1, ALDH1L2, ATRNL1, SVEP1, TRA2A, SLC24A3, LY6G6D, CDKL1,
CHRNA2, MSH3, LRP2BP, LOC284837, SURF4, BOC, ABCC4, TYMS, C4orf33, SEMA5A, TAP2, MTX3, SOCS5, PCDH15, TAF7, CRIM1, SNRPN, KCNQ5, ZBTB25, KLB, MRPL14, UACA, PNMT, PADI2, SAR1A,
ATP8B1, KCNG4, CHD7, NDUFAB1, LOC643542, MAGI2, ATG2B, PCNX2, EXOSC7, GIPC2, TEP1, SNX29, PDZRN4, SGSM1, EEIG2, FBXO38, UEVLD, UBASH3A, HIVEP3, ATP11AUN, PLXNA4, AGFG1, DCBLD2, ATG3, TMEM132B,
NOS2, TSPAN10, COL1A2, NR1I2, VPS53, SLFN5, PLA1A, FBLN5, CAMTA1, KIAA0825, C1QTNF3-AMACR, PXYLP1, LEPR, CDH17, OXR1, OSTF1, BAALC, LOC100287329, PITPNC1, ADARB1, DCLK1, TNXB, STARD13, NMNAT1, ALK,
GJA1, DPP10, PGBD1, SORCS1, MRPL52, FCRLB, SLC22A23, CDHR3, WDR41, FGD6, ERBB3, SMG6, SMARCB1, RIMS1, SOCS6, LOC100507616, KCNQ1, FAS, GNA12, ADRA1B, CD69, GALNT14, ATXN2L, NUP210, LRRC23,
LHFPL6, PIGN, ACO1, TRIM71, DNAJC1, DEUP1, ZNF665, MKLN1, ZNF333, LOC100506354, IGHMBP2, NFATC1, PGM2, KDELR3, ACE, HSF2BP, DOCK7, LOC284294, CEP72, DCPS, AHI1-DT, SPATS2L, HMGXB3, RAB5B, UBA6,
TMF1, RNF14, RHBDD1, IGSF3, ANK1, SNTG1, SLC12A1, KANK1, TSGA10, ZNF607, UFSP2, LOC100133286, ONECUT1, NMT2, OSBPL3, EAF2, CDH13, WDR27, NFIA, BCL2L12, EFCAB6, ZBTB20, CDH23, NID2, CTNNA3,
CTNND2, G2E3, ANKS3, PDE9A, GRM5, LRRC9, DDR1, VMP1, TMEM61, EPB41L2, SLC5A7, TSHR, ZNF804B, ASXL3, SLC24A2, NRG3, MYO7B, AGL, PRKCE, PRKCQ, GNGT1, GNA13, MAP3K5, CTSS, WDR25,
ROBO2, PLAAT5, SNTG2, MACROD2, SYNPO2, MAVS, TLN1, ZNF71, PTPRU, TRIM27, TBC1D10A, GTF2H4, TMC3, EPS8L2, GNPTAB, RAB2A, HERC5, CNTLN, UNC79, COL22A1, XPR1, CSMD1, S100B, PTPRN2, CPS1,
CPSF2, DLGAP1, AKAP12, ZMYND8, TSNARE1, HLA-DQB1, CD82, SYT10, APTX, STYK1, CNDP2, GSTO2, SGPP2, MSH5, DCAF4, RPS6KA2, CHTOP, SEC61A2, ARMS2, AHRR, SLC3A1, SUOX, SNRPF, DOCK2, RFC4,
ULK4, PLPP3, BRWD1, CRCP, KIF18B, ARHGAP8, RASAL1, NRDE2, RAD51, SYNPR, CIT, RBM6, LOC645177, BLK, ITGB5, PEAK1, ZNF772, LINC00466, TBCA, UBAP2L, YTHDC1, SEZ6L, IKZF4, MYH2, ABR,
AGA, ITGA2, IRF2, TSHZ3, XAB2, TTC7A, GLIS3, MICAL2, P2RX7, MEI1, MYT1L, DNAH12, TCP11L1, IPCEF1, ASB3, GNA14, IL1RN, ALDH3A2, LY86-AS1, RAPGEF2, MGC27382, TAF1B, TNIP1, PTPRD, HCN1,
ANKIB1, RAB39A, FOXRED1, TTLL5, CLOCK, PPA1, ZNF501, ZNF10, ADGB, PML, FBXO25, TSC1, TMEM131L, EHD4, GFM1, XYLT1, SULF1, YES1, CDYL, TTLL9, PAX3, COL16A1, MANBA, BCAR3, FBXO11,
ACOXL, EFCAB14, SYN3, PCNX1, RALB, PAK6, IMMP2L, NMU, ANKRD22, CHST14, VIRMA, SMARCA4, BARX2, KIAA0930, TMTC4, NOP14, LOC100507377, SLC12A9, EGFLAM, GRIN2A, MTMR3, GALNT16, SNF8, ZNF503-AS1, TRAF5,
DAG1, ABCC8, GABRB1, FSTL4, C6orf52, FYB2, MUTYH, KDM4D, AOX2P, HLA-DRA, DDX18, HS1BP3, LIPF, ZNF132, PPM1A, MYO1D, FILIP1, CEP68, SCHIP1, PARVB, CCT5, GABRB3, ZNF585B, PAK5, PIK3IP1,
TMEM132D, BNC2, ZNF471, SOX5, NEGR1, STAMBPL1, DLG2, CA10, MYLK, RIN3, FER1L6, TGFB1, DOCK10, RYR2, CPNE4, TCF12, ATF2, MYH4, CACNA2D1, TTC27, HTR1F, TNKS, ZNF146, FIG4, LSM4,
SORCS2, KALRN, FRMD4A, LRRC4C, UNC5C, SPINT2, USP47, USP48, FSIP1, ARSB, B4GALT1, MTHFD1L, CAMTA2, SLC6A19, PDE1C, POLR1E, SLC12A8, UTRN, ADGRB3, FRK, IRAK2, LRRC43, LRRC3B, CIITA, PDZD2,
NTM, NLRP2, ATXN7L1, CHID1, GABBR2, ZNF423, ADORA1, STK32A, YLPM1, RACK1, MBOAT1, HS3ST2, TMOD1, C12orf60, LOC100506023, COL5A3, C19orf12, ABCB10, POLI, ACP6, CPM, TRPM3, LINC01194, LINC00486, ABCA11P,
KCNIP4, NR1D1, PTGR1, ABLIM1, RPTOR, DNHD1, ZNF322, DNAAF10, PREP, LRP1B, SGMS1, OR2C1, REEP1, HPN, NDUFB7, VARS2, CD55, RBFOX1, ENPP5, PINX1, NME4, FANCA, DNMT3B, CYFIP2, SMARCA5,
GNG4, LOC285819, GCK, SWI5, VSTM2L, TMCO4, BEND5, C8A, EFCAB11, SCNN1A, MTMR6, UNC13C, MCOLN2, CLEC19A, CCDC25, FLJ33534, TREML2, FAM221A, PPP2CA, GLB1L3, TASOR, DCDC2, BEST1, FOXP1, FOCAD,
TCP11L2, NR2C1, SPATC1, SUN1, NIPAL4, PHACTR2, SORBS2, DAB1, ATP9A, LOC100506985, MTUS2, AK8, FSTL5, ST3GAL3, SIRAL2, ZNF668, NPC1L1, TMBIM4, CGN, GSTA4, ADCY9, LOC441204, DPY19L1P1, HMOX2, AOX1,
MAP3K3, C1orf21, LBH, RAB10, AKAP13, CACUL1, HS3ST4, F13A1, MSRA, LAMA1, TBC1D15, PLXDC2, MTHFD1, LAMC1, CDH11, LOC644145, FLNB, IL16, CATSPERD, ACTN4, AGGF1, POLR1D, FHIP2A, ZFYVE1, NECAB2,
MPPED2, NANP, PKP1, TMCC1, FKBP14, HK1, OSMR, FCRL1, MEGF11, ERC2, ARMC1, C6, GRK5, ERICH1, PTPRT, SLC25A21, CARM1, RNF181, THBS4, CD28, APBB2, EYA2, AUTS2, NGFR, TIMCC,
CREB5, ADCY2, CFAP54, RASSF2, OR51B5, CPVL, REPS1, C19orf38, NEBL, CCDC140, ACACA, CLIP3, ABCA1, PCDHGC4, PPFIA2, OTUD3, ZEB1, GREM2, RAB38, HACL2, TMEM161B, BTN2A1, HLA-F-AS1, ZDHHC21, GPLD1,
CDH2, SLC6A5, HERC2, STAT4, SGCZ, ANO2, PLGRKT, TMEM62, DMRT3, VWF, PIP5K1B, SHISA9, TMEM237, GPR180, DRD2, RBBP5, RCC2, UBR3, NPAS3, FOXN3, ABL1, SLC66A3, TRPC7, DHX58, PRKCI,
MTERF4, RBM18, CIMIP5, ASIC2, ETFRF1, KAT2B, SLC39A11, PTPRR, ANLN, UTP20, SYNE2, FAM149A, ADARB2, CBFA2T3, TRAF3IP3, FMNL2, GRIN2B, YAF2, RMP64, ZNF215, PLCXD2, SLC39A12, NDUFS8, ADRB2, HECW1,
CHL1, CRYBG1, MAP3K7CL, MEIS2, MAPK10, MYO10, SLC2A12, TANGO2, TRPC3, TBCD, MTNR1B, EIF3D, TXNRD2, LRRC28, UBE2D3, NCAM2, HPF1, TACR3, USP3, RNF43, PHYH, GYS2, CEP350, NIN, ATF5,
RABGAP1L, SMPD3, SLC35D4, RBM25, TNFSF11, TUT7, LMX1A, SPINK8, ZNF3, LOC100506664, SBNO2, ANKAR, WDFY2, CACNA1C, NFKBIZ, UQCRB, CMBL, SCARB1, SLC45A2, SCAMP1, MRPL36, EXT1, TBC1D7, TRIM34, RNF212,
PTPRO, BIRC5, RCBTB1, MEIOB, SLC35F3, GNL2, MYLK-AS1, SPTBN1, PI16, PTGIS, PNPLA3, SHANK3, PSMA2, CNST, RMDN3, C1orf162, RUNX2, RSPRY1, USP49, L3HYPDH, INKA2, CNGB1, GUCY2C, CFAP61, LIMK2,
IL17RD, TRIM54, ZNF304, DNM1, RESF1, FBXO45, CPT1A, FHIP2B, SGCD, NEK9, EIF4G3, LOC100630923, RBMS2, ART3, IVD, FAM81A, AKAP3, KMO, TMTC1, VAMP8, SH3TC1, FRYL, MYH11, LYRM7, ZG16B,
ELAPOR1, RGL1, PLEC, IRS1, WASL, ASRGL1, AXIN1, DGKE, TARBP1, DGKD, CSF3R, PUS7L, MAEA, ANXA6, NDC80, NMT1, STX7, ME2, FLYWCH1, TMEM232, ADCY10, SESN1, PLEKHG4B, DEAF1, SRC,
PVT1, PAXIP1, ARHGAP26, TBC1D1, MGME1, SESTD1, LRRC47, MCMBP, LSM14A, GCKR, MAS1, CCDC174, PRRC2A, TMEM220, XPO7, AK5, GSR, IL10, BCAS4, FKBP5, HECW2, FLVCR1, SP140, RPN2, MIB1,
ABCC10, HIGD1C, PLEKHM3, PPP3R1, ENAH, DNAH17, CPLX4, GGNBP2, RAMP1, NLRC5, IFT57, CDC16, WNT16, IQGAP1, NOM1, WNT3, NCOA4, GATB, TMEM140, RAB14, DYRK1A, PYY, TESPA1, NUP188, LINC00254,
RBM27, PRPSAP2, ITGB1BP1, ROBO1, GALNT10, TTC17, HMBOX1, ZNF616, GFM2, HFE, PFN4, DOCK9, MEIS1, ADGRD2, WDR59, WNT5B, AKNAD1, PPP1CB, FYB1, MADD, ZNF57, ITGB3BP, SEMA3F, DLEU2, TOR3A,
CCDC149, CACNA1I, FKBP15, SUFU, ANGPT1, TRIM44, RIPOR2, PDE7B, TRPV3, PALD1, ATXN1, NDRG4, CPNE5, GATA4, UTP18, C1orf52, OMA1, ZNF429, SPAST, NWD2, NUMB, ERC1, TNFRSF13B, LRGUK, RNF10,
LPCAT1, STIMATE-MUSTN1, CDC34, CRYAB, NUP50, YBX1, FURIN, GLI3, NCOA1, DMXL2, OXTR, CDCA7, RDH10, KLF12, ARHGAP40, CRYBG2, ZNF75A, ESR1, CUL5, NARS2, KREMEN1, GLCCI1, IGFBPL1, SLC6A17, ZNF221,
INPP1, HLA-DMB, PSMG2, LYPD5, ATM, COG5, ANG, TMC2, LRP2, CSRNP2, LOC100130987, LSS, KLHDC8B, AGR2, LOC100506498, ATP2B4, MOV10L1, ST8SIA6, BBS12, ZNF767P, LRRC69, CADPS, ABCF2, RIPK1, UBE2E1,
CRHBP, SLAIN1, SRPK2, PRSS3, AK3, FBXL17, IQGAP2, CBLB, CEP63, SLC17A7, ODF1, SHLD1, TANC1, GRIK2, WNK2, KLF3, ADAMTS12, COL24A1, KIAA1217, ZBTB40, SNAP91

Gene list: bronchial disease
A lower respiratory tract disease that affects the airways leading into the lungs, which is caused due to inflammation of the bronchi and bronchioles, infection, or blockage. (Human Disease Ontology, DOID_1176)
Link: http://jjwanglab.org/gwasdb/gwasdb2/gwasdb2/go_trait/DOID:1176
